Organism: Mus musculus
Source: MSigDB 2026.2.Mm, Reactome pathways

Members (16):
- Smarcc1 (SWI/SNF related BAF chromatin remodeling complex subunit C1)
- Ss18l1 (SS18, nBAF chromatin remodeling complex subunit like 1)
- Brd9 (bromodomain containing 9)
- Ss18 (SS18, subunit of BAF chromatin remodeling complex)
- Smarcd1 (SWI/SNF related BAF chromatin remodeling complex subunit D1)
- Bcl7b (B cell CLL/lymphoma 7B)
- Smarcc2 (SWI/SNF related BAF chromatin remodeling complex subunit C2)
- Smarcd3 (SWI/SNF related BAF chromatin remodeling complex subunit D3)
- Bicral (BRD4 interacting chromatin remodeling complex associated protein like)
- Bcl7a (B cell CLL/lymphoma 7A)
- Bcl7c (B cell CLL/lymphoma 7C)
- Actg1 (actin, gamma, cytoplasmic 1)
- Smarcd2 (SWI/SNF related BAF chromatin remodeling complex subunit D2)
- Bicra (BRD4 interacting chromatin remodeling complex associated protein)
- Actl6a (actin-like 6A)
- Smarca4 (SWI/SNF related, matrix associated, actin dependent regulator of chromatin, subfamily a, member 4)

Gene set: REACTOME_FORMATION_OF_THE_NON_CANONICAL_BAF_NCBAF_COMPLEX
Formation of the non-canonical BAF (ncBAF) complex
Exact source: R-MMU-9933947
